Transcription factor: MET31 (Met31p)
Organism: Saccharomyces cerevisiae
Source: TFLink, small- and large-scale evidence

Targets (4242):
YAP1801, SRP40, TRM8, FAS2, DDC1, GIS2, NOP15, FDH1, YPT31, CHS6, NCE103, RBG1, IOC2, IKS1, RPT3, AEP3, LYS12, TUS1, PAU23, SET1, RPL16B, RSC8, ABZ1, NUP42, PDA1,
MRPL13, SER1, MAG2, DCV1, GIS3, PSE1, IST3, TUP1, MF(ALPHA)1, PDR18, FCF2, PHO11, TEX1, REA1, IMP4, PSR2, GDB1, HXT2, MSS2, PRE7, SLN1, GUF1, PTI1, ADE8, ARA2,
SHE2, ESF2, NPR2, SUI3, JEM1, CDA1, CFD1, RSM7, CLB4, MDJ1, DER1, THI5, TFC6, TY1A-DR4, PSD2, UBP1, UBP3, ATG22, GAD1, TIM50, PFS1, KRI1, BUD23, TUB4, RRT13,
TAF12, ISD11, MNN11, PBP2, RMA1, RPB7, RTC1, YHP1, SWT1, RPC19, ILV3, BIO3, YSA1, THO1, HMRA1, DUG2, PEX28, CAJ1, PDC5, NUD1, RIB5, CYR1, CUL3, SPT14, KHA1,
RAD27, GUD1, YCS4, YTA7, YND1, ISU1, IRC20, CTF8, IML1, LSG1, RFS1, TDA7, UBP13, HAL1, EMC2, AVO1, PDX3, FHN1, ENA1, DPL1, SGN1, PTP1, TAF2, PMT4, TAN1,
JIP4, GAS3, DDR48, PDC6, RAD57, FAR11, UTR1, YOS9, SCM4, PTK2, PIS1, COQ3, TOS1, SDS24, ERG3, FIG4, SLD3, ALA1, NEJ1, RIM8, VFA1, RPL37A, MBP1, RSA3, ADH4,
ESS1, YHC3, RDS3, DBP5, CDD1, RPL23B, APL6, COS2, PPS1, OMA1, HIS7, GPR1, RPL42B, SDS22, MCD4, ALT2, MATALPHA2, RPS24A, NKP2, TOM22, PUT4, TOR1, FZO1, CAX4, BIT2,
MTC1, MET16, ASA1, CSM4, TRM11, UTP14, RRD1, SNF6, ARG5, DDR2, GPI18, RPL39, SAC6, SDH2, VTC2, UTP9, USA1, TY1A-PR1, HFI1, RUD3, TIP1, OST6, ARL1, FMO1, SSK22,
LCB3, HDA1, KTR1, SWI5, TSL1, DYN2, GPI11, NHA1, SLM2, DOG2, CWC27, MSC6, TRM12, GYP5, APE2, MRPL39, SLC1, PMR1, SLX8, ORC2, RPS22B, TFB2, CUS2, CDC3, NGL3,
UBI4, SYF2, HCH1, VPS25, MSH5, VPS20, HIT1, CBP2, EDS1, THP1, SIS1, HNT3, MRP2, LSM1, GAL10, TPI1, DOT6, RSA4, HMS2, IES4, SFI1, ZEO1, INM2, ARP3, MSL1,
PKP1, APS1, LCB2, RPS21A, TIF11, UTP11, RPL4A, FAD1, ERG2, SRP21, GBP2, SWM1, COS5, SSY1, IRC6, VAM6, LDB16, SWC4, TGL1, RAD33, RIT1, MFA1, ULP1, RSM28, SNU66,
MRP20, GDT1, PRR2, IRC25, PMT6, CAP2, GAC1, MMS22, HXT9, PAU12, TIM23, HEM25, TDA5, MSH4, RPL8A, SNO2, ZAP1, SHU1, SEC17, NTG1, UPS1, NUC1, WRS1, BBC1, NRT1,
FET4, RPL15B, OSW7, SHE4, BET1, BIG1, SVS1, MRD1, KAE1, PEX22, HEM15, MRP8, ARP8, GCV1, GLO2, MRPL1, RRB1, CRS5, ELC1, CBF2, VPS4, ENT4, RLI1, BCK1, ARG8,
DPB4, TY1B-PR2, MET13, NCS2, ALD6, RRG9, HTL1, ROX3, DUG1, HIF1, ERG25, GAT2, RLP24, SNC1, ALD2, AFT2, RRN3, GRX5, HYM1, TY1A-ML1, NGR1, RPS29B, MRP49, PYK2, VID22,
MEP3, EST3, VTC1, RRT14, RPL38, TY4A-H, NRD1, SLY41, SSP120, GCV2, PRM5, FCP1, GCD7, CSC1, SEC24, DUR1, RHO1, RSR1, HEM1, TY1A-OL, SMC5, BIK1, DBP1, SWC5, MHR1,
BST1, LSM7, ICT1, TY1A-NL2, MET10, AST1, MPP6, PET112, CTR1, INM1, ALG7, PRM15, VPS13, NNF1, CCS1, TMT1, SOL3, CIN2, CMP2, SVL3, PIH1, APP1, TOM70, TMA108, CAF4,
BAS1, PRE5, OTU2, SUI1, MTG2, TRP1, MRL1, FUN30, FMP40, CYT2, HEM12, NIP7, DTD1, COG5, APN1, ORC5, RIB4, SAM3, UME1, GET2, TY1A-ER2, CWC21, YPK2, SPS4, YPT6,
RMT2, FUS1, NUP188, LEU5, CLB2, PTK1, NOP12, PDS1, RTC5, TRP5, FAB1, BUD17, TRM3, ARG81, DCC1, MRT4, PRP31, UTH1, IFH1, FCY2, COS10, TGL4, ADH1, SHE3, RPC10,
ESC2, ALE1, PRE6, PTC5, FRE8, CRC1, SNF5, ERV29, MPS1, RTR1, GSH1, AXL1, PPZ1, PHM8, PRE4, THG1, YJU2, VPS34, HSP31, SNX4, EFT1, ICL1, FAR8, TRS85, HRT1,
BOR1, PHM7, SPO23, SAS3, ATP20, SAM37, IFA38, PAU14, TOS4, ADY2, ERG12, BLS1, SSM4, CBS2, GCY1, RPS19A, VBA1, KAR1, PRP21, ECM29, CDC20, COG2, ATG4, CBP4, MCH1,
PRP19, MIC60, TRS65, PFK2, POA1, MDM12, RPC34, IDP2, CWC22, STP4, COX8, GLC3, CAT5, MEI4, MAP2, TIM12, COA4, TY1A-DR3, MMS4, BLM10, CWC24, SCS22, RER2, IQG1, TAF9,
PEX31, CWC15, PGA1, GIT1, YPK1, MRN1, RAS1, TRZ1, EGD2, PMA1, TY2B-OR2, BMT5, UMP1, RPS25B, SIZ1, RPS8B, SCD5, VPS75, ARR3, ECL1, LRG1, DPB2, ATP11, SCY1, HNT1,
MNT3, BMH2, SEC28, SRP14, OST1, YAK1, ZIM17, UBR2, VPS61, SPO21, LYS14, STR3, RGM1, YRA1, TY1A-A, PXR1, EFM3, SEM1, MTF1, CIA1, WHI4, EDC1, RPS20, TRM7, GRS2,
BOL2, DSS1, SDH7, RPL40A, HSP104, GAS5, RKM2, YVC1, ELM1, HHO1, BTT1, RFA1, AGA2, DOS2, PTC7, GTT1, DRN1, SWP82, MRP51, THI3, LEU3, NUP84, ALG2, NAM7, LEU2,
SSS1, SIP1, QDR3, SPT10, KRE1, MAL13, SMD2, ECM33, YCP4, CPD1, FUN12, AAT2, RPL11B, PCD1, POL12, TY1A-GR2, LCL3, PLB1, SPP2, ECM18, TIM13, ECM3, MPE1, ADP1, NOP58,
AIM32, BDS1, THI12, FOX2, ISC1, RKM5, SNF8, ALG13, MDM32, VMA2, MLF3, ECM21, FIT3, SPE1, RRP43, ATG1, MGE1, AIM29, DYN1, DCD1, TSC10, TRX1, SPB1, RPS0A, CDC39,
TCD2, SSN8, XRN1, STB3, SPP382, YCH1, NOP8, LAT1, CSE2, RGI1, AHP1, URC2, VAB2, FKH2, MRPL6, IRC15, SEC7, CCT8, ACM1, SER33, PMD1, RNT1, DPH5, GCD10, SUP35,
COA6, UTP21, PCL8, WSC3, YGP1, LST4, REG2, SRB5, JJJ2, MAM3, VPS63, ABP140, CDC5, TY2B-DR1, PAH1, OLI1, UGP1, FRE7, DIE2, MTC3, MGT1, SPE2, SPO77, HPF1, APL4,
NSI1, TRI1, GPH1, RPL42A, SMD1, ASG7, TY1B-DR4, ERT1, FPR3, NEM1, COX23, AIM46, RPS23B, PGS1, RPS30A, SSC1, NDT80, RPB2, TFB3, ECM38, NCE102, IDH1, HRR25, RAD34, MSN5,
SOL2, RIA1, VAS1, SPT2, EAF7, GEP3, DAK1, SKT5, YPT11, SEC21, RQC2, YKU80, PEX1, GPI14, SEC11, SOD2, AVT2, UTP25, RDL1, AAC1, AIF1, ALR2, RGR1, PTH2, SKI6,
CHK1, SRL4, FUS3, PAM16, GLK1, CLA4, LAA1, DRS2, ESA1, PHO91, MET6, GYP6, RPS27A, SEO1, NHP6B, RSA1, AEP2, AUS1, MDE1, LYS5, TAO3, LSM6, HTA2, HFD1, SWD1,
PYC1, MSS51, VTI1, RPL17B, REF2, IDS2, ACL4, ATG21, APJ1, OPT2, GRX3, TAF6, ENT1, MCM10, FIN1, SNL1, TWF1, PRB1, RAD14, ASR1, BFR1, PIB1, SCD6, RRN11, TY1B-MR1,
BUD3, URA8, APM3, ATG29, SAT4, PCL9, DAK2, ATG15, RPL40B, TDA1, BPL1, SET6, RRT2, AYR1, NAB6, APM1, PXL1, SYN8, RGA2, SRL2, TRS23, RIM13, RPT2, IMD2, HUL5,
BSC4, YRB2, VMS1, VID28, SWP1, SRN2, PCK1, PUG1, SEF1, WTM1, MAD3, TKL1, CPR6, VHT1, KRE9, TY1B-DR5, PPN1, VPS29, RPL29, IME2, SPS1, NAR1, ISY1, GAL80, PBY1,
FAA3, SPS18, CDC45, RPC11, PRI2, UTP13, SAE2, FSH1, PEX19, DDP1, MEU1, GIM3, TIM44, ANB1, OPI10, BNS1, UBX4, DIM1, RIB2, CKA2, RFC1, ALO1, BUD32, DGR2, RPN5,
DHR2, YKT6, LAM5, FMP41, CDC40, RPS26A, OSH7, GRR1, BRN1, YSP2, RTT106, PFA5, IME4, SPT8, AIP1, MDM38, PAU16, SKI2, SPC72, CUP2, SIP4, AIM14, GPN2, STP22, RAD17,
MCD1, VIP1, SRO77, MEP2, PET8, STB2, TEN1, SEN34, MIC19, ETP1, PRC1, ALY1, KRE33, SOM1, CYC2, EMW1, EGT2, ACO2, SNT1, PAA1, CDC31, SRP54, YUH1, MUD1, DDI3,
PHS1, MTL1, RNH70, SMC3, RET2, MET30, MXR1, POP1, MIA40, GSF2, SOF1, MUP1, PGA3, MATALPHA1, ASN1, POL3, YEF3, CNM67, TOS2, DNM1, MRPL50, RMR1, HMLALPHA1, CCT4, BCP1,
SRP68, KAP123, SAM2, MSM1, YAH1, BIO4, CLB5, PEP4, RPL19B, RHO4, NQM1, AVT5, DPH6, HUB1, PEX17, MNN4, RMD5, CLD1, ATP1, RPC25, PST2, PAN1, CHS7, GOS1, MDM10,
NTE1, PPE1, HST1, POM152, ADE12, BSC5, SAH1, TY2A-DR1, EFM2, DAL4, PAN5, SAL1, UFE1, RPP1A, IME1, PGD1, VPH2, STU2, RGS2, MBB1, CDC13, MAP1, EMI1, IPL1, FRS1,
AIM9, PDR8, GPM2, CNE1, BUB2, MSR1, HOF1, EIS1, MRH1, RPL34A, NAM9, YML6, YAP6, MSS4, VTC3, SRV2, NVJ1, EXG2, YOP1, NSR1, PDR3, TTI2, PPT2, UTP20, OST3,
EMP70, COX9, YSR3, RVB1, MLP1, MET1, SPP381, RNR3, UIP3, CDC1, TLG2, SAD1, GEA2, HAP5, ELP6, PRY3, SWD2, KKQ8, ATG9, RTT105, YFH7, COX12, PEX10, QCR10, GCR1,
CTK2, ACB1, IMD4, SEY1, COG7, CDC11, GPB2, APN2, RSM24, TRR1, GID7, ERG9, ARD1, TY2B-OR1, HOM6, TIF6, DBR1, URN1, SEC16, RTS3, FOL3, GET3, SRB2, YPS6, SSH1,
ODC2, SWH1, YPD1, ZDS2, REC104, ICL2, TMA23, NSA2, PWP2, FAR10, UTP22, RRM3, GOR1, FPK1, LDS1, PAU5, AUA1, RPS11B, SPT21, PAI3, HXT10, SRP72, MPS2, SBE22, AVT6,
LOT5, PIM1, MMM1, TY1A-BR, CTF18, RPL7B, PCS60, DBF4, PHO81, AKR1, RTG2, KIC1, REI1, RPN14, NNK1, ERS1, ATG10, RRP4, SRB7, NAT1, DNF1, SWC7, JHD2, CDH1, ERG20,
OSW2, GRX8, LSM12, AKR2, RMD6, MEH1, PAU3, ECM13, PAU11, RPS26B, RPN8, YCK2, GLN1, EAR1, RPL12A, ICP55, AIM4, MTW1, RAD51, INP1, SPG1, MRPL22, HST3, SRF1, TY1A-PR2,
SAM35, AAD15, PTP2, ECM14, YBP2, PIF1, COS3, GCG1, GVP36, STR2, TSR1, YAT1, PFA4, CEG1, ATG33, ATP15, RNR1, CDC42, ARO7, MRH4, MRPL38, RAD5, EBP2, KIP1, POT1,
MEX67, MNT2, AAH1, FUM1, MRE11, REG1, SHG1, TAF11, UBP2, BUB1, VBA2, PRE3, APC5, SAS10, PPH21, CHL4, TIR1, IRA2, MMS21, VID27, MRP4, RFU1, ILV2, PSO2, POP2,
ERV14, DSD1, MEC1, PCF11, MSH6, HEL1, ZRC1, SNT2, NAB3, XYL2, PMS1, SEG2, MRC1, RAD18, UTP7, ARN1, CHA1, MRK1, DYN3, RRP7, SDL1, POL1, FRM2, TIM10, CSR2,
RPN3, RCO1, RPN1, PMP1, CBP3, CDC60, PMC1, COX5A, RNA15, SHS1, TIF3, BCK2, SLM5, MET31, KRR1, SEC23, ACA1, PHB2, SNZ3, SPT15, ATS1, MOT1, SUI2, SUA7, RCK1,
CAB2, CAF120, SAP190, TDA8, NBP35, MTR10, CKI1, YPT10, LAM6, IST1, RPG1, TY1A-DR2, EMC3, APQ12, RPL26B, QCR9, TPO4, MSC2, CDC16, IRS4, PUN1, UBA2, RAD16, CDC28, PRS2,
IMA2, PDR1, SNZ1, MAL12, MSY1, SIF2, AOS1, VPS41, RSM25, SPC19, MCM4, FTR1, OXR1, QRI1, FIG2, NOP7, RIX1, MDH3, HO, SCC2, XPT1, NUP145, MRPL11, RRP3, WSC2,
GYP8, RPS6B, TRS31, FEX1, CHL1, MET28, GUT1, RPL33A, SSE1, ODC1, PRP40, ARG80, RIM20, GFD2, ATG7, MSH3, BAG7, RPP2A, UBC5, DCN1, RRP40, RPS23A, NTA1, AIM36, DIN7,
FMP46, PMT7, ECM12, MTM1, SCS3, IML2, HAS1, CIT2, FRE2, FCY21, FAT1, NOT5, QCR7, NRM1, COX14, RPN4, HAL5, GND2, TPK1, NOG2, ACS2, MSP1, MRPL15, API2, ISA2,
HST2, ICS2, PHO89, SEC1, SPA2, NPL6, ITR2, ATE1, PLM2, POB3, TAX4, PET130, BCY1, SPS100, SUT1, MTH1, CSE4, PEX21, POP6, ADA2, GPI8, LST8, CDC14, GAL2, CGR1,
MAL31, MDG1, FMT1, LIN1, MYO1, PEX13, BUD22, GRX6, TIF4631, ESC8, GLO3, MHP1, PNO1, BUD16, ARO80, CAD1, NIP1, STE50, SCP160, PAU13, MNS1, SSB1, AAC3, IRC18, EXO84,
COG3, DEF1, THI72, MIC27, HNM1, DSF2, YNG1, RPS28B, PSY2, TPO2, SPG5, VPS15, TAT1, COX17, YIP1, NUP82, CLB1, LEU9, RPS7B, LPP1, RPL35A, CUE1, PRP9, LIP1, RNH201,
RAD23, TSR4, SDH5, ATP14, TAF10, ADH6, TOP1, OCA4, MRPL28, CCM1, ERV15, TY2B-LR1, TRM9, SYH1, PSP2, ENV9, NPP2, SUP45, LHP1, GAA1, QDR1, CUE4, BUL2, RPL6B, ROM2,
LSM5, TY1B-OL, CAB4, AIM23, CSH1, ATG39, CUE3, RCE1, COS8, ADD37, SPC24, PHO23, ERR3, NDD1, TGS1, PTR2, GTR2, VPS36, GCN5, MRPS17, TY1A-PR3, UNG1, PEX25, PAU8, MPC3,
LYS1, DUT1, CYK3, GRX4, GPP2, GLG2, PET100, GRS1, HTB1, SOL1, MZM1, YDC1, PDR12, CHC1, MRS6, FMC1, TYW1, CDC6, PTH1, CDC7, MSE1, DEP1, NIS1, RCF1, UME6,
GCR2, YMC2, SEC27, NTC20, MLH2, IRC8, CSM1, RXT2, MRP21, NUP133, SSA4, SKN1, SRP1, SDH3, RBL2, STE20, MSO1, UGO1, YPR1, IKI3, ALG8, ATG31, SMF1, RTT102, SFC1,
ARL3, CWH43, PUB1, BAP3, PAU7, MPD2, PRP38, TAF3, THP2, ASM4, UTP30, RTT103, MRPL3, PEX34, TY1A-OR, VRP1, RPS18B, RPS12, TY1A-JR2, AKL1, ALG14, ATO2, IES5, BOP2, HAP3,
SGM1, AQY2, GIS1, ECM5, PSR1, SPE3, NSL1, ARP2, THI2, PUF6, RPP2B, PBN1, CAR2, WWM1, TYR1, YAP7, TPM1, NSA1, SET4, NBA1, DFR1, EOS1, ATG8, DAL80, HMLALPHA2,
WHI5, TGL2, YCG1, HMI1, SND1, CHS2, VPS28, ERD2, PBS2, FMP32, THI80, LEA1, RSC4, TBF1, NDE2, GFD1, FYV6, EAF5, EUC1, ACF4, GPA2, RRF1, PHO4, RPN2, ADK2,
TAF14, CLF1, TY1B-LR2, FAA4, MID2, MCM1, SCO1, NPL4, ATG16, PUS4, SPC97, WSS1, RKM3, LAG2, RIB3, MSC3, TIF4632, AIM17, STE7, MTR2, TY1B-JR1, PTA1, HPM1, RNA14, TMC1,
SSL1, SDO1, SHB17, CTH1, VMA5, DPS1, MUP3, BUD21, YRF1-1, TY1A-DR1, SNA3, NGG1, SAN1, ADE4, CTL1, SFG1, AGC1, CBP1, DIA4, CYT1, BRR2, SND2, TYE7, ADH3, ERB1,
SIR3, FUR4, SNA2, QCR6, REV7, SYP1, GIN4, CDC26, KTI12, ARP6, CSM3, DSS4, ETT1, MSW1, SLY1, ARG1, GIS4, TDH2, CTM1, LPD1, TY1B-DR6, SNF2, NFU1, PML39, UBX5,
ALT1, BOI1, AGE2, RPL19A, URE2, APC2, MSG5, SSL2, GAS4, PFF1, HSP26, RBD2, FLO9, MSA2, SDS3, CWC23, MYO4, PAU17, RAD55, SHQ1, TIP20, RRP45, VAC14, PRT1, ECM32,
CNN1, VHS2, CEX1, MRM2, PEX8, EFM4, KAR3, ISN1, HRQ1, DPB3, IZH1, NOP2, TPM2, MAK5, RPL21A, CDC50, SRS2, CEF1, DAL82, SOR1, MF(ALPHA)2, RRP17, PHO87, SNO1, BET3,
RPH1, GUP2, RRP15, UTP5, OCA1, CCZ1, SMF3, ATP16, MVB12, RFA2, SPO20, FYV8, MYO3, PAU1, MET17, ERG7, DBP10, CUP1-2, SPI1, SET5, ACH1, YAP5, YAP3, RPL10, ERR2,
TY1A-PL, EFM6, SPT16, PEX12, SST2, CAM1, GDH2, RPL4B, IRC24, BET2, HSP42, TOF1, PNP1, PIC2, PAU24, HRK1, SAP155, HOS4, DAT1, UTP15, RIX7, SEC14, UTR2, RPN11, MCH5,
FBP1, IMO32, AZF1, IBD2, MXR2, SKO1, TYW3, SFL1, CUS1, DYS1, ECM2, HIS2, HER2, POP7, EHT1, TY1B-LR1, RNH202, RIM15, GCN3, GWT1, RPC31, YME2, AGA1, ARX1, TY4A-J,
RPL16A, NPP1, ATG40, SBH2, MAD2, AFI1, YPS7, PES4, SPR1, GEX2, GPI1, KTR5, IRC13, SOL4, XDJ1, HXT16, CSN9, ROG1, TY2B-GR2, MTG1, REV1, SPO75, GAR1, DIB1, GTO1,
LYS21, UBP7, CTK3, RPS17A, SNU56, SER2, BSC6, LAP2, OAR1, MAD1, MNN5, YAT2, BUD27, MPP10, NCS6, VPS54, DAS2, PAR32, INO80, NRP1, TY1A-GR3, DCW1, BUD20, OXP1, MLP2,
TY2A-OR2, ECM30, UBP14, LAS17, ASI2, PCL1, NUG1, PEA2, KAP114, NOC3, YIF1, YIP3, YRB1, FAR7, URH1, PET117, NUP53, TEL2, LRP1, RAD28, REX2, RPL41A, ARO10, OST2, DBP8,
ECM34, LDB18, YVH1, VPS73, HYR1, GIP2, NMA111, OXA1, CIN1, EMC1, MAL11, PSF1, CWC25, SCJ1, KRS1, IDP1, MSS1, DBF2, TRX2, VPS38, APA1, TY1B-BR, MRPL27, GPI10, AGE1,
VPS64, RQC1, NFI1, SDC1, DAL5, PBP4, ISW2, COX10, RBA50, DOA1, NTR2, PDE2, RAD1, TY2B-DR2, MET32, KIN1, NAT2, IMA4, LSM2, OPY1, MNE1, VPS71, URA5, PDB1, TOM7,
SRM1, DSE4, CBF1, PUT3, PEX32, OSH6, CIR1, APL2, NPR3, SHR3, RFM1, SPO13, EAF1, HOT13, DAS1, AME1, XBP1, ELO2, IVY1, ELG1, ASP1, MPH1, RAS2, ECT1, TOK1,
VHC1, RPA49, RTT109, SGD1, PXA2, TUB2, TY1B-ML2, DIP5, ZRT3, SSP1, TAH11, GLE1, HSL7, EPS1, HAP4, RSB1, ATG17, SPO19, ELP3, RPL26A, QRI5, ADE2, AGP1, MCP1, FTH1,
MTR4, TRM1, SNO3, AIM6, MIF2, MAC1, ERF2, PMT1, THO2, SIP2, NBP1, FLR1, SPC25, CLG1, CPR4, HSL1, IMA1, SMK1, NGL1, CPT1, MEK1, TAM41, MSH2, SAM4, FPR2,
UBC8, URA1, ADH2, URA2, MRX10, TCM62, DBP7, PEP1, DGA1, SAM1, GDA1, PMT5, YBP1, TY1B-PR1, PPT1, NMD4, NOC2, OYE3, LDH1, GPI12, CUP9, PZF1, MFA2, PRP22, TY1B-GR1,
ASK10, STP3, VRG4, NHP2, NKP1, MRX12, ARG2, ACO1, MSC7, PHO2, RIM101, NEO1, SPC1, BGL2, CHD1, NOB1, PHO3, NUP116, GUP1, CWH41, MLC1, TFS1, SUR2, VPS16, PRK1,
MVP1, MTD1, MDM36, VOA1, SIA1, MOD5, HPC2, APC11, ELA1, RPS3, MEP1, ARE1, GIP3, NDL1, NUP85, ARP9, SAE3, NAT5, RPL12B, SLZ1, HXT14, SMI1, CDC25, VMA6, GLN4,
ESF1, RPS13, RPL31B, TOS3, MED4, PRP43, NOP53, TRM82, FAA2, MMS1, RTK1, GCD6, CAF20, HEM13, TY1A-DR6, HSC82, SGF29, ENV11, GPM3, ELP4, FET3, OM45, YEA6, PRO3, MSS116,
ENV7, JNM1, LSB3, PUS1, GEX1, CRR1, ADK1, ATH1, IDP3, SEC66, PRE1, ATP18, AUR1, ENT3, GCD11, HSV2, VID30, ANS1, OM14, PKP2, BNI4, ACE2, RED1, TY1A-DR5, DCG1,
RSC58, SLT2, UTP6, SSH4, GPD1, CAR1, CSI1, SKP1, RNY1, YBT1, RPL25, NAS2, ASH1, REE1, GAP1, ERG6, NIT2, CMK2, ERP4, GLG1, DST1, HEM2, SNU71, DLD3, DAP2,
PER1, SET2, NOP14, RKM4, OAC1, RKI1, RPL13A, TY1A-ML2, LIP2, RRT8, RPL14A, GSP1, PET123, GLY1, SWC3, RPS4B, IMP1, ULI1, DLS1, MSN1, CPS1, GLE2, KEL1, GPI2, GAL7,
CBR1, TRX3, LOH1, GRX7, SLA1, VPS53, HIP1, TY1B-ER2, MNR2, SPT20, TRA1, SSE2, TY1A-ER1, GLC7, GPX2, MAS1, LAM4, HRT3, YRA2, MRX11, RIM1, SPR3, HTA1, MRPL37, TY1A-LR2,
HIR2, TPD3, MMS2, MCK1, CBT1, PAU6, SDH8, YPT1, NOG1, SRB8, DRE2, MET2, RPS8A, HFM1, PPR1, AFT1, ECM22, ATP2, TY2A-OR1, KIP3, BNI1, QCR8, ANR2, FRE5, LCB5,
PAU21, PET54, CLB6, GET4, TMA17, ILV5, SOV1, COQ6, LAG1, SSU1, TPA1, TRE2, GSY1, CLP1, RLF2, MRPL32, SQS1, NDC80, BRE5, THR4, RPS17B, THR1, YFH1, FMP27, UAF30,
TY1B-OR, RRP14, ARP4, BIT61, UBC13, ALG3, UIP5, POL4, RPL31A, RFX1, NUP120, PMU1, MKK2, EDE1, HSP78, CRP1, YEA4, RMD8, PHO8, RUP1, RNH203, YSW1, UTP23, VMA9, MCX1,
RPS9A, RAV2, YTA12, APL1, ADE1, RPL1B, VAC8, TY1A-BL, PDS5, BPT1, HOM3, JSN1, RPB11, YRF1-5, RAD10, SEC61, PER33, BIM1, SIP5, RIM9, ERG27, RRP6, ZDS1, RPF2, TOA1,
SNX41, MSN4, IBA57, NPL3, STE14, GYP1, STE12, YRF1-6, ATF1, HPA3, NHP6A, LSB5, DCP1, GDS1, YIH1, ASN2, PDR10, SPC110, BRR6, TY1B-NL2, NUS1, RPS15, SUV3, HEM3, ZRT2,
VPS74, CDC21, RTG3, ZWF1, GPI15, VPS35, RTC6, MEC3, MKK1, AIM45, MDM35, DHH1, SGT1, MAE1, EHD3, CCC2, TY1B-GR2, VPS72, ALG9, TIM17, MRPL44, SSK2, PHD1, RPL20A, NDJ1,
SGE1, RCL1, GCD2, URA3, NUP170, FYV10, AGX1, SMP3, ABM1, TOA2, STU1, LCD1, MDH2, SPE4, ARP1, CTR9, YCF1, UBP11, DAN4, RSP5, KIN28, JLP2, COX11, SWM2, COX15,
TSA1, SSO2, LYS9, EMI2, SAS4, HHT1, PTC6, CNS1, CPR7, AAP1, URK1, HXT3, AIM19, RNP1, STE5, YLF2, DIA1, OKP1, RGP1, BAT1, CYC7, EPT1, MRPL20, SPB4, ZPS1,
NUP1, FLO10, SCL1, POM34, TEA1, THP3, TY2A-F, GIP4, MET12, CMK1, GIM5, CRT10, PCI8, NSE4, IES1, INO1, TIR3, DDI1, ADR1, STB1, MAK10, GON7, HOM2, BUD31, VTA1,
YCK3, MRPL23, PET18, RPC37, ERG10, CAC2, ESL2, SSF1, NBP2, PIG1, YRR1, FAL1, DIG2, ISF1, GCN20, ENT5, AIM25, NNT1, SLI15, INO4, ATG20, PAP2, SIR1, MBR1, UBC12,
MND2, SEN54, TY3B-I, ATP5, RPL2A, YNG2, ISU2, SGF73, MET18, ORC3, TY1B-DR1, BRR1, THI73, MRS3, HRP1, RDH54, ZIP1, MRX6, HCM1, GCN1, RME1, PCL2, RXT3, PEX14, ECM31,
GEP7, UBS1, RPL17A, OSM1, BDP1, RRP42, GSP2, PAU15, GTF1, MRP10, SWR1, EEB1, ALK2, SPO11, TIR4, PBI2, HHF1, CCL1, VMA3, FHL1, SOH1, PRP2, SMC2, GPG1, FRK1,
SMB1, STF2, CDC8, UTP8, SPC98, PRM7, PEX4, OST4, COA1, ARH1, YAF9, SMD3, APM2, CAF130, RPP1, BBP1, SWI1, HIS6, SHO1, TOR2, YET2, HEM4, KOG1, ATG11, PRR1,
VBA3, RCY1, SDH4, PUF3, BMT6, RIM21, RRP1, FUS2, DXO1, PIR3, VPS1, CAT8, POG1, HXK2, CLN3, YLH47, LIF1, GPD2, SED1, MRPS12, ADI1, ADH7, CYS4, TFC4, VMA11,
ERV25, PAT1, USV1, PSY4, TEF4, ARC19, CDC53, ARC15, RPS11A, KIN82, RTG1, LGE1, AGP2, NOP16, DAN1, LST7, HOP2, MSB1, RSE1, MMF1, VTS1, RPS2, PAD1, FOB1, HCA4,
SEC31, UBC1, YHC1, YTP1, CTR3, DAD1, PML1, FCY22, MCM7, EFM1, HDA2, MTC2, HSP32, FSF1, BPH1, COS9, DID2, DUN1, RMI1, SWT21, SPN1, PHO90, DJP1, MSS11, BSD2,
PRP28, ABD1, RRI2, HSP12, YSP3, GAT3, TIF1, YPK9, RPL43A, FBP26, MRPL9, SBP1, YFT2, BIO5, YCK1, ADD66, GAL11, LSC1, SLI1, EAF6, COX16, CNB1, IRC4, RTP1, GMC1,
ILS1, MED6, AIM41, SRY1, FRT1, RTC3, HAM1, MIT1, RSF1, IRC21, SSU72, BNA4, HTZ1, BZZ1, PKR1, YTM1, MPA43, PTR3, ENA5, YHB1, SEI1, CYS3, RPL11A, RPB3, UTP10,
RPL37B, BSP1, ERG28, SGS1, IDH2, MIG2, SPT6, MCT1, RPL6A, FOL1, PAU20, PSF2, PUT1, HSP150, SEC39, ARN2, SAP1, DGK1, ESC1, OCA2, RPL34B, SHM2, TMA22, YPP1, CEM1,
SEC12, MIH1, GTO3, YET3, GUS1, SMY1, IDI1, DUG3, VAM3, SLS1, MAK32, IAH1, RRP5, ERC1, AHT1, DOC1, MAK31, KAR5, CWP2, CIT3, EXO1, IMP3, STL1, RRP9, HSP30,
TY2B-F, HEH2, LIA1, BUD26, ZUO1, RPM2, RPS10A, SEN15, MAM33, UBP10, CTP1, MRPS9, PGK1, LAS21, GRE3, BEM2, STE18, PET122, SYM1, RAD26, ERP5, LSM4, AAD6, MRPS16, ARO1,
FES1, CIC1, TOM20, YPS3, SEC5, VHS3, CDC12, FKH1, RPA43, PTP3, DED1, RAD4, MDL2, SKM1, CSR1, DIP2, DOA4, IRC7, VMA21, TDA4, THI7, COX5B, RRN7, COS111, SKP2,
MCR1, CSF1, EAF3, GEM1, MPM1, SNM1, RRN9, KEX2, XRS2, DAL3, SHE1, SGO1, SNF1, PRP42, ERD1, RSC30, EMP47, MRP1, TMA64, BET5, HOG1, MMT2, SNF4, URA4, FMP48,
UGA3, IPI3, NMT1, TMA19, BTN2, MGM1, CTF4, PPM1, ARV1, CYB2, DCS2, TY1B-H, HIM1, ATP12, RGD2, ALD4, DRS1, MSD1, MSI1, TRM2, ERO1, BUL1, PAU18, EFR3, NUT1,
DCI1, TY1B-LR3, SFK1, POM33, REV3, FYV12, CCW14, OCH1, SLM1, SEG1, RDS1, RPS4A, ULS1, POP4, NTH2, MRPS8, SNA4, UBX7, TY1B-ML1, DSF1, RRN10, UPS2, ADE6, MSS18, SWF1,
BNI5, BUR2, UIP4, HOS2, CHS3, EST1, NUP57, PSH1, EXO70, SMF2, APS3, SYT1, RPL23A, TSA2, CDC34, YRM1, DAL1, SMX3, NDE1, NOP9, TIM8, SKY1, TCD1, RAD9, YEL1,
CCT3, PET20, COQ4, FYV1, MET3, MGM101, GSC2, SLX4, UBX6, PCL7, ATC1, HUA2, LOT6, BMT2, TOS6, ATO3, DUO1, VHR2, ELO1, ATP22, HSP82, CIN5, YSC84, PMA2, GPB1,
HOC1, MFG1, POL2, ASE1, IPT1, LOA1, TRP4, CCP1, BCS1, MOB1, OTU1, DAL2, DCP2, MTR3, MNN10, RLM1, NUT2, URA10, RRI1, BUD4, ALR1, TOF2, ABP1, IRC23, RHO3,
SEC20, RSC9, MFT1, TVP38, PHB1, RPC40, SBA1, MUD2, CIT1, PRP16, MDM34, HAT2, ARR2, CKA1, PPQ1, SWI6, KEG1, IMD3, RCR2, GAT1, SEC26, BTS1, CLB3, DFM1, MCA1,
RPL32, HCS1, ARR1, UBC6, TAD3, ALG12, SUE1, FYV7, PCM1, MOB2, AIM3, HGH1, LDS2, PAU10, MST1, RPN9, STP2, SUN4, BMS1, PLP2, TEM1, PGU1, TIF34, CAB3, CBP6,
CAK1, CRZ1, SYO1, VPS17, INO2, ATG34, TMA10, RRD2, DLD2, PRO1, FCF1, ARC18, KEL3, DUS4, QCR2, ATM1, RRG7, HMS1, STM1, RAD30, YUR1, SWA2, NCP1, POF1, UTP4,
SNU114, GNT1, SMP1, TBS1, SOR2, NAT4, MTC4, EBS1, CFT1, PAF1, BIO2, ITC1, AVT1, TEF1, ARK1, TRM44, NOP56, TY4B-H, MCM2, LRE1, UBX3, SDP1, SDA1, THI21, YPQ1,
RPF1, RPL27A, PLP1, AMD2, SPS22, MDM31, BNA3, RGD1, CDC123, NSE5, RPL41B, SIW14, RRS1, PAL1, AMS1, FLC3, RPO21, AST2, SEC22, PNC1, CTS1, OPT1, CLU1, MDY2, IXR1,
STH1, NOP19, LAC1, AIM2, COS7, SEC59, YIM1, TRP3, ELF1, ECM9, HUG1, COP1, INA22, TMN3, CSL4, CDC23, GSM1, UGX2, DPP1, SCW11, PRS1, SCH9, TUL1, HFA1, PTC4,
MRS4, DSE2, HUL4, CST6, BCH2, MRM1, RIF1, HSH49, RBK1, CCT2, RHO2, SKN7, MPH2, WAR1, PTM1, TRM13, BRX1, TTI1, SRL3, HUT1, SDT1, BAR1, GEP5, PEX5, MMT1,
SPF1, TY5B, PHM6, CBF5, COX6, FAR3, UBP9, RIB1, SUL2, MIX23, APA2, ARP5, GAB1, NOP13, BRE4, MES1, GAL1, RFC4, GRC3, RPS24B, BNA6, FAA1, FLO5, RPS22A, COG4,
MGR2, TOP2, PET494, CWP1, CHS1, MGA2, LOS1, ENP1, QNS1, CYM1, SPO7, NCA2, VTC4, TY1B-JR2, SMX2, PRP18, AIM21, YPT7, MAK3, AIM18, PAC10, BDF2, RAD59, AVT7, RPS27B,
AIM11, RIM11, WBP1, LOC1, PRM8, NAM2, NOP6, OAZ1, SAC7, RTN1, RPA34, RPL13B, AIM39, MCM22, UBC7, HMG1, MRX4, DFG10, RPS1B, RPI1, ALF1, FRT2, MIS1, POR2, RSC3,
MIM1, RPL24A, TY3B-G, IMP2, CDC33, APE1, ATG18, RAM2, TAL1, MRS1, HSM3, TGL5, YPT53, AFG3, PRM3, NUP2, TFB4, MGR1, FEN2, RAP1, DOT1, SLX5, SES1, APE4, BEM1,
TMS1, ESL1, URB2, ABF1, SEA4, RPL8B, ATF2, FAS1, ROY1, SMC4, CLN1, KCC4, PIG2, YOR1, MSF1, IML3, ZRG8, KAP95, MCM5, GIP1, ABF2, NDC1, RPS5, HOT1, RTC4,
STE3, MSB3, SMT3, DBP3, SPO71, IMG1, MIR1, RAD52, PIN4, DBP6, RPP0, ATG41, TMA20, RCF2, CHA4, CDC73, COQ11, RMP1, UGA2, PEX2, DUS1, FSH2, RAD7, LRO1, PUP3,
TMA46, BOL3, PRP11, CPR2, BNA5, STE13, BUD2, AIM24, PSD1, REH1, CAB1, ARF1, NOC4, NTH1, BUB3, VMA8, SCC4, TES1, ADY3, VAC17, HOR7, RTS1, SRB6, DSL1, RPL9A,
ELO3, IWR1, UBP5, PTC3, HRB1, RRG8, ADE16, ALB1, ASI1, MUB1, PHO12, UBA3, TCB3, MKS1, SNN1, UBC4, NEW1, KSP1, COT1, SLG1, MED8, CSG2, RDL2, SUB1, ALP1,
TFB1, AMD1, DCR2, SEC15, SMC6, MAK16, MRPS5, BRF1, PXA1, SNT309, TIM21, MDM20, ESBP6, MNP1, ARA1, ASI3, ECI1, CST26, NPC2, STE24, COX13, HSP10, GTR1, GTT2, AHC2,
STD1, GIR2, SAG1, QRI7, PTC1, ARG82, RAM1, MCH4, APC9, HXK1, ILV6, TY3A-G, FUN26, CRD1, GRH1, PRX1, JJJ3, AQY1, ASC1, MET8, GID8, SAP4, HRD1, EDC3, OCA5,
IRE1, RIO2, AVO2, TPP1, SFB3, ECM23, PET111, RAT1, MKC7, ORM1, BUD8, RAD24, PGM1, VHR1, ALG11, MAF1, ATP10, RRG1, RFT1, PRP3, PFS2, BAP2, RPS1A, INP54, MAS2,
POP5, PET309, SEC9, JLP1, AAD14, FMP45, BUD7, BUD6, LAM1, GUK1, YSC83, PPG1, LAS1, ENO1, SEH1, RIM2, VPS65, ATG32, YIP4, SNF7, VCX1, PUF2, TRK1, RPL33B, EPL1,
SKG1, CCT7, GYL1, NUP157, KEL2, GNA1, CTI6, SSA3, OGG1, ISA1, MRX9, DPM1, AXL2, CIR2, ASF1, NSE1, KRE28, PEX18, TAT2, RPB5, BDF1, SCT1, COS6, COG8, MOT2,
PAM18, SIN3, SIT4, PDC1, PEP5, RPL1A, REC107, YEH2, BEM3, DUR3, DMA2, RPN12, HEF3, SPT5, SDC25, ROG3, MMP1, ALD3, GIC2, SRL1, RGI2, MDM1, PRE10, NOP4, BNA7,
RPR2, SRP102, NST1, GEA1, MIX14, CBK1, NCR1, CKB1, LTE1, ASP3-3, NRG1, PHO5, TCA17, MET14, OCA6, FAF1, FRD1, PMT2, TOM6, FDH2, MDH1, OMS1, HXT13, NMD3, TKL2,
IES2, YEN1, HPT1, SNU23, VPH1, TAH18, MPS3, SWD3, PEX29, SPC42, RGT1, FLO1, MOH1, ATP19, AAT1, STB4, NPR1, PPZ2, LEO1, VPS8, TY2A-LR1, CCE1, PDE1, RBG2, CMS1,
APM4, APC1, RAD2, SER3, ADE17, MRX3, RTT10, SUR7, PYC2, GET1, MCM6, STS1, SAR1, FIT2, DNF3, DBP9, ZPR1, VAC7, BXI1, SLM3, CDC4, RVB2, REX4, ICY1, YPC1,
TGL3, RPA190, POL30, DIT1, SPS2, PEP8, STT4, VMR1, MKT1, CTR86, LCP5, TY5A, PDH1, RPT5, EAP1, ITR1, PHO80, FZF1, PRP24, PUT2, URM1, AAD16, GAS2, ORC4, ARC40,
RPC82, ATG19, RPD3, SIN4, JAC1, URA7, UFD2, CCR4, TPS1, RLP7, KCS1, FIT1, ECM25, RGC1, BET4, ZRT1, ARE2, SHE10, BER1, FIP1, URB1, CDC43, TAF8, CPA2, ALK1,
DBP2, SAW1, TY1A-NL1, PGM2, RTF1, ANT1, MRPL7, FRS2, VAM7, HLJ1, SUL1, MGR3, CAB5, ACF2, KIP2, EMP65, GPT2, PDR11, TED1, SKG6, PRS3, MLH3, RTN2, VPS45, IRC19,
HAP1, RIM4, ERV1, MAK11, SLX9, NUR1, SIS2, YRO2, HOP1, DSK2, TDP1, NTG2, PSA1, RRT5, TY1A-JR1, STP1, GGA1, STB6, RPN10, PRY1, SUR1, NIT1, QDR2, HNT2, MRPL49,
FMN1, SHR5, LDB17, TMA16, SHE9, MET7, SKI7, PRD1, SFM1, RPS19B, RIB7, LHS1, CRF1, RIF2, ECM27, MUM2, PFY1, CRH1, RPL15A, RPL43B, ERG24, ISM1, STE4, TEC1, FUN14,
UPC2, ORM2, MPC2, PAN6, RPS29A, ABZ2, DNF2, GRX2, JIP5, VPS3, OLA1, SPS19, APL5, NUP159, DUS3, CUR1, MTF2, HIS3, SLD2, PGC1, YDJ1, BCD1, CUP1-1, PPA2, PCL5,
AIM20, APL3, PSK2, SPR6, SIP3, TY1B-NL1, REC102, ERG5, AVL9, HBS1, BNR1, GND1, SVF1, CBC2, APC4, SIP18, COX20, DAP1, GLT1, SEN1, PEX27, OCT1, FRA1, SSA1, RCN2,
TY1A-GR1, NIT3, TUM1, ATG12, PRP4, MFB1, THI74, SLU7, TY1B-A, SIR4, PHA2, CTS2, NMA1, SHC1, VPS52, GLO4, MCM16, OAF1, ARO3, TRM10, TY4B-J, ARF3, EDC2, GSH2, GIC1,
CRN1, HTS1, RPN13, DSE3, MED1, RKM1, VPS55, PEF1, SYG1, TYS1, TPK2, PCT1, MNL2, IRC3, ADE3, LPX1, FUN19, RPS0B, GPA1, MNN2, KNH1, ATP25, FIG1, RNH1, SLD5,
MRP7, YTH1, PIR5, POX1, HIS4, SCS7, RCK2, TFA1, TY2A-GR2, OSH2, YPT32, ECO1, ATP3, PRP46, FBA1, FMP30, CKS1, HEL2, SAP185, VTH2, PFD1, RPL14B, RNR2, IRC22, RPL2B,
ASP3-4, GCD1, GRE1, MPD1, DIA2, ENP2, NMA2, GAL3, YAP1802, MRPL4, HOS3, SPC34, CAT2, TPK3, PWP1, TFC3, MRPL33, RPO41, ERG26, PRM10, JEN1, OPI1, FKS1, PAU19, YCT1,
SSO1, RPL35B, RIO1, LCL1, PHO84, ROX1, VMA7, RKR1, RPS6A, MOT3, LTP1, VMA10, ERG11, FAP1, RVS167, CHZ1, AGP3, HSE1, LUC7, MST28, ENB1, RPS16B, PAU4, CUE5, TY2B-DR3,
RSC2, TAH1, HTB2, KRE6, SPO22, SLA2, MNL1, VMA22, CAF16, SAS2, POL5, VPS27, MTC5, CTF13, USO1, PCP1, ATG5, SRD1, GDE1, RFC3, RDR1, FMP10, PSP1, CDC9, ICE2,
RRT7, MAK21, YPK3, GRX1, HMO1, MDM30, SWI3, TSR3, NUF2, OST5, COQ1, KTR3, MLH1, BUR6, GIM4, CMC1, RIC1, NCE101, RPL30, ERJ5, SPT3, MIP1, WSC4, MFM1, YIA6,
POR1, ROT2, FRE1, NTO1, NYV1, COG6, ERG4, CYC1, IES6, EUG1, RPL5, CMD1, ECM16, FRQ1, JIP3, AIM34, PRM1, DIG1, ROM1, NIC96, KTR6, CDC15, ARB1, CHO2, MRS2,
ROK1, SEC4, MRX8, TLD1, PRM6, ALG5, YIG1, SAY1, TDA11, THI13, SFB2, KAP120, MGS1, RPS10B, KDX1, TRM732, FMP52, AAD4, HXT5, TMN2, YNK1, IRA1, ASP3-1, THS1, URA6,
TFA2, FMP25, TRF5, KRE29, MSN2, JID1, FRE4, PIN2, TY1A-LR3, SNO4, DDI2, ATG27, DNA2, VPS21, SSN3, HMT1, TSC11, TOP3, ATG26, IMD1, TUF1, IFM1, SNC2, YPT52, SIT1,
MRPS35, POL31, GEP4, PMT3, SPH1, AFG1, AVT3, SNQ2, CCA1, YEH1, TSR2, PET191, DPB11, RRP12, SPC2, HUA1, KAR2, RPL36A, KAP122, NHX1, TPS2, DNL4, RPL18A, PUS7, AIM7,
ATP8, COY1, TUB3, UBP15, GPI19, PAC11, TRL1, RSC1, SIL1, END3, AVT4, YRF1-2, RSM10, RCN1, SAS5, GPM1, IGD1, TIF5, YPS1, IRC5, FKS3, CDC55, UBA4, PAU22, PET127,
DOM34, TCP1, PEP3, TOM5, FIS1, SFA1, SGA1, MNN9, SED5, SCS2, PPH3, TAP42, CRM1, PAN2, BDH2, YPQ2, BUD9, SSD1, SED4, TDH1, MIC12, HRD3, SOP4, JJJ1, HXT7,
SHP1, ACK1, PLB3, TDA3, ASP3-2, HSH155, TY1B-ER1, SSB2, DAL81, STO1, NCL1, SCW4, AQR1, HCR1, RAV1, IMP2', RPL22B, PSY3, VHS1, YTA6, CDC19, SFH5, PEX6, RPN6, MTO1,
YRF1-4, COQ2, RPS21B, VPS69, GPN3, AHA1, HER1, NCB2, YSH1, SSK1, VBA5, YAR1, SGT2, KIN3, THI11, ROD1, HLR1, PHO13, TOS8, BMH1, ATG2, SRX1, RPS14A, ARO8, CTF19,
CEP3, KRE2, TAE1, UPF3, MCM21, LYS2, THI22, CPR5, NAS6, RAD6, SEC10, ISR1, USB1, OPY2, RPO26, APT2, SLH1, MUK1, CET1, FRE6, PRP39, AFG2, OLE1, SUC2, PIL1,
AZR1, NAT3, TAD2, CLC1, PRM4, RPS31, PPM2, LSB1, PDR5, KEX1, MED7, RTS2, ILV1, COQ8, ATG13, BRE2, BFA1, AIM33, UBR1, HMRA2, INA17, TY1B-DR3, NMD5, AIR1, TY2A-DR3,
PFK26, STE11, MSK1, ECM11, TY1A-MR1, SPT7, CDC27, LAP3, MNN1, KIN2, POP3, YIP5, RPS14B, BUD19, ART10, RPL7A, NIP100, AIM44, TRR2, SPO16, NHP10, MIG1, YRF1-7, BFR2, MRPL10,
HAL9, IPI1, UBC9, PNS1, PGA2, XKS1, SIR2, KIN4, RPL22A, MRPL19, IPK1, PHR1, LYS20, MEF1, TRS130, YKE4, SEN2, FLO8, RPA12, PTC2, GCV3, SMC1, THI6, RAD50, YEF1,
SAC1, ISC10, CFT2, COS4, RAD53, CTF3, AIM26, GSY2, VIK1, TY4B-P, MRPL24, NAN1, ECM8, DIA3, MSB2, MSH1, VPS24, HTD2, SSA2, TY1B-PL, ORC6, PAC1, ERP6, SOK2, SET3,
FIR1, SLM4, GPI13, USE1, SIC1, MET22, DIS3, ALD5, YHI9, MET5, DON1, MPT5, SPO12, SAP30, ATP4, RAX1, RPC17, GAT4, CRG1, VAN1, TY1A-LR4, RPE1, SHY1, TAF1, EGD1,
FMP23, SCP1, RTT107, RTR2, ECM7, HXT6, CTA1, MYO5, HAT1, UBC11, KTR4, POL32, DFG16, TRS33, TOD6, TFC8, RAX2, ETR1, CTT1, RNQ1, TY1B-GR3, SHH3, GDI1, EMG1, PRP45,
STV1, UTP18, TPN1, SWS2, CAF40, NFT1, TIS11, APD1, PAN3, FDC1, COG1, GTB1, CDC37, CTK1, RPB4, SEC65, YME1
